# decreased spore germination frequency

Organism: Schizosaccharomyces pombe
Source: PomBase single-locus phenotype annotations

A cell population phenotype in which the frequency of occurrence of spore germination is decreased.

Genes whose perturbation gives this phenotype (87):
- abo1 (ATPase histone chaperone Abo1): abo1delta (deletion, cell growth assay) PMID:26582768
- atg1 (autophagy serine/threonine protein kinase Atg1): atg1delta (deletion, cell growth assay) PMID:23370392
- atg14 (protein Atg14): atg14-22 (partial_amino_acid_deletion, Not assayed or wild type, cell growth assay) PMID:26696398
- bqt1 (bouquet formation protein Bqt1): bqt1delta (deletion, cell growth assay) PMID:16615890
- bqt2 (bouquet formation protein Bqt2): bqt2delta (deletion, cell growth assay) PMID:19948484; bqt2delta (deletion, cell growth assay) PMID:16615890
- bqt3 (bouquet formation protein Bqt3): bqt3delta (deletion, cell growth assay) PMID:19948484
- bqt4 (integral nuclear inner membrane protein Bqt4): bqt4delta (deletion, cell growth assay) PMID:19948484
- bub1 (protein kinase Bub1): bub1delta (deletion, microscopy) PMID:26483559
- clr4 (histone lysine H3-K9 methyltransferase (Suv39) Clr4): clr4-G486D (amino_acid_mutation, Not assayed or wild type, cell growth assay) PMID:15197176; clr4delta (deletion, cell growth assay) PMID:15197176
- coq8 (protein kinase COQ8): coq8delta (deletion, microscopy) PMID:8668131
- crp79 (poly(A)-binding protein Crp79): crp79delta (deletion, cell growth assay) PMID:33202882
- csm1 (microtubule-site clamp monopolin complex subunit Csm1/Pcs1): csm1delta (deletion, microscopy) PMID:12689592; csm1delta (deletion, cell growth assay) PMID:17627824
- ctp1 (CtIP family endonuclease): ctp1-11 (amino_acid_mutation, Not assayed or wild type, cell growth assay) PMID:26130711; ctp1-17 (amino_acid_mutation, Not assayed or wild type, cell growth assay) PMID:26130711
- cuf2 (Cu metalloregulatory transcription factor Cuf2): cuf2delta (deletion, cell growth assay) PMID:22558440
- cyc1 (cytochrome c): cyc1delta (deletion, cell growth assay) PMID:33202882
- cyr1 (adenylate cyclase): cyr1delta (deletion, cell growth assay) PMID:11180454
- dli1 (meiotic dynein intermediate light chain Dli1/Dil1): dli1delta (deletion, cell growth assay) PMID:20404563
- dmc1 (RecA family recombinase DMC1): dmc1delta (deletion, cell growth assay) PMID:25414342
- ely5 (nuclear pore protein Ely5): ely5delta (deletion, cell growth assay) PMID:24637836
- fkh2 (DNA-binding forkhead transcription factor Fkh2): fkh2-S481A (amino_acid_mutation, Not assayed or wild type, cell growth assay) PMID:26804917; fkh2-S481D (amino_acid_mutation, Not assayed or wild type, cell growth assay) PMID:26804917
- fml1 (ATP-dependent 3' to 5' DNA helicase): fml1delta (deletion, cell growth assay) PMID:25414342
- gle1 (nucleoporin Gle1): gle1delta (deletion, microscopy) PMID:18758733
- gpa2 (heterotrimeric G protein alpha-2 subunit Gpa2): gpa2delta (deletion, cell growth assay) PMID:11180454
- hsp90 (Hsp90 chaperone): git10-201 (amino_acid_mutation, Not assayed or wild type, cell growth assay) PMID:2157626
- iss10 (protein Iss10): pir1-SD (amino_acid_mutation, Not assayed or wild type, transcript expression level) PMID:33574613
- kms1 (protein Kms1): kms1-1 (partial_nucleotide_deletion, Not assayed or wild type, cell growth assay) PMID:9150257
- mal3 (microtubule-binding protein Mal3): mal3delta (deletion, microscopy) PMID:23755176
- mcp7 (protein Mcp7): mcp7delta (deletion, cell growth assay) PMID:15210864
- mde2 (protein Mde2): mde2delta (deletion, cell growth assay) PMID:16169489
- mde4 (microtubule-site clamp monopolin complex subunit Mde4): mde4delta (deletion, cell growth assay) PMID:17627824
- med18 (mediator complex subunit Med18): sep11-556 (unknown, Not assayed or wild type, microscopy) PMID:10392445
- med31 (mediator complex subunit Med31): sep10-412 (unknown, Not assayed or wild type, microscopy) PMID:10392445
- med8 (RNA polymerase II mediator complex subunit Med8): sep15-598 (unknown, Not assayed or wild type, microscopy) PMID:10392445
- mei2 (RNA-binding protein Mei2): mei2delta (deletion, microscopy) PMID:9778252
- meu13 (TBPIP family protein): meu13delta (deletion, cell growth assay) PMID:15210864
- mip1 (WD repeat-containing protein): mip1delta (deletion, cell growth assay) PMID:10648609
- mre11 (Mre11 nuclease): mre11delta (deletion, cell growth assay) PMID:15238514; mre11delta (deletion, microscopy) PMID:21429938; mre11delta (deletion, cell growth assay) PMID:23080121; 4 more
- msh2 (DNA mismatch repair protein): mut3-25 (unknown, Not assayed or wild type, cell growth assay) PMID:9858548; msh2::his3 (disruption, cell growth assay) PMID:9858548; swi8-137 (partial_amino_acid_deletion, Not assayed or wild type, cell growth assay) PMID:9858548
- mug27 (protein kinase Mug27/Slk1): mug27delta (deletion, cell growth assay) PMID:18562696; mug27-K191R (amino_acid_mutation, Not assayed or wild type, cell growth assay) PMID:18562696
- mug28 (RNA-binding protein Mug28, implicated in mRNA processing): mug28delta (deletion, cell growth assay) PMID:20410137; mug28-rrm3delta (other, Not assayed or wild type, cell growth assay) PMID:20410137; mug28-rrm1delta,rrm3delta (other, Not assayed or wild type, cell growth assay) PMID:20410137; 3 more
- mus81 (Holliday junction resolvase subunit Mus81): mus81delta (deletion, cell growth assay) PMID:25414342; mus81delta (deletion, cell growth assay) PMID:22723423
- npg1 (GTPase regulator): npg1delta (deletion, cell growth assay) PMID:25146394
- npp106 (nucleoporin Npp106): npp106delta (deletion, cell growth assay) PMID:24637836
- ntp1 (alpha,alpha-trehalase Ntp1): ntp1delta (deletion, cell growth assay) PMID:11094289
- nup124 (nucleoporin Nup124): nup124delta (deletion, cell growth assay) PMID:24637836
- nup131 (nucleoporin, WD repeat Nup131): nup131delta (deletion, cell growth assay) PMID:24637836
- nup184 (nucleoporin Nup184): nup184delta (deletion, cell growth assay) PMID:24637836
- nup211 (nucleoporin nup211): nup211delta (deletion, cell growth assay) PMID:19557351
- nup37 (nucleoporin): nup37delta (deletion, cell growth assay) PMID:24637836
- nup60 (nucleoporin Nup60): nup60delta (deletion, cell growth assay) PMID:24637836
- nup61 (nucleoporin Nup61): nup61delta (deletion, cell growth assay) PMID:24637836
- nup97 (nuclear pore complex component nup97): nup97delta (deletion, microscopy) PMID:17846589
- pds5 (sister chromatid cohesion factor Pds5): pds5delta (deletion, cell growth assay) PMID:11861765
- pka1 (cAMP-dependent protein kinase catalytic subunit Pka1): pka1delta (deletion, cell growth assay) PMID:11180454; pka1delta (deletion, cell growth assay) PMID:8144551; git6-261 (unknown, Not assayed or wild type, microscopy) PMID:15611161; 2 more
- pku70 (Ku domain protein Pku70): pku70delta (deletion, cell growth assay) PMID:15197176
- pms1 (MutL family mismatch-repair protein Pms1): pms1delta (deletion, cell growth assay) PMID:9258673
- pom152 (nucleoporin, transmembrane ring glycoprotein subunit Pom152): pom152delta (deletion, cell growth assay) PMID:24637836
- pom34 (nucleoporin Pom34): pom34delta (deletion, cell growth assay) PMID:24637836
- rad15 (transcription factor TFIIH complex subunit Rad15): rad15-P (amino_acid_mutation, Not assayed or wild type, Other) PMID:7254221
- rad3 (ATR checkpoint kinase Rad3): rad3-136 (unknown, Not assayed or wild type, cell growth assay) PMID:9771717
- rad50 (DNA repair protein Rad50): rad50delta (deletion, cell growth assay) PMID:15238514
- rad55 (DNA recombination mediator, RecA family ATPase Rad55/Rhp55): rad55delta (deletion, cell growth assay) PMID:25414342
- rap1 (telomere-binding protein Rap1): rap1delta (deletion, cell growth assay) PMID:11676925; rap1delta (deletion, cell growth assay) PMID:11676924; lot2-s17 (unknown, Not assayed or wild type, cell growth assay) PMID:9572142
- rec12 (DNA topoisomerase type II (DSB-forming) Rec12/Spo11): rec12delta (deletion, cell growth assay) PMID:15238514; rec12delta (deletion, cell growth assay) PMID:10888871; rec12delta (deletion, cell growth assay) PMID:17936710; 2 more
- rec24 (meiotic recombination protein Rec24): rec24delta (deletion, microscopy) PMID:21429938
- rec6 (meiotic recombination protein Rec6): rec6delta (deletion, cell growth assay) PMID:15238514; rec6delta (deletion, cell growth assay) PMID:11719193
- rec7 (meiotic recombination protein Rec7): rec7-102 (unknown, Not assayed or wild type, Other) PMID:11156975; rec7delta (deletion, Other) PMID:11156975
- rec8 (meiotic cohesin complex kleisin subunit Rec8): rec8-110 (unknown, Not assayed or wild type, cell growth assay) PMID:8536990; rec8-RDRD (amino_acid_mutation, Not assayed or wild type, cell growth assay) PMID:14532136
- rep1 (MBF transcription factor activator Rep1): rep1delta (deletion, cell growth assay) PMID:8168486
- rif1 (telomere length regulator Rif1): rif1delta (deletion, cell growth assay) PMID:11676925
- rik1 (CLRC ubiquitin ligase complex WD repeat protein Rik1): rik1delta (deletion, cell growth assay) PMID:15197176
- rqh1 (RecQ type DNA helicase Rqh1): rqh1delta (deletion, cell growth assay) PMID:25414342
- seh1 (GATOR2-SEACAT complex WD repeat subunit Seh1): seh1delta (deletion, cell growth assay) PMID:24637836
- sfr1 (DNA recombination mediator Sfr1): sfr1delta (deletion, cell growth assay) PMID:25414342; sfr1-delta2 (unknown, Not assayed or wild type, cell growth assay) PMID:22723423
- sgo1 (shugoshin Sgo1): sgo1delta (deletion, microscopy) PMID:26483559
- sme2 (ncRNA): sme2delta (deletion, microscopy) PMID:9778252
- spt8 (SAGA complex subunit Spt8): sep9-307 (partial_nucleotide_deletion, Not assayed or wild type, microscopy) PMID:10392445
- srw1 (substrate-specific mitotic G1 APC coactivator Srw1/Ste9): srw1delta (deletion, cell growth assay) PMID:9571240
- sst4 (ESCRT 0 complex subunit sst4): sst4delta (deletion, microscopy) PMID:17951524
- swi10 (DNA repair endonuclease non-catalytic (ERCC1) subunit Swi10): swi10-154 (nucleotide_mutation, Not assayed or wild type, cell growth assay) PMID:1475195
- swi5 (protein Swi5): swi5-39 (partial_amino_acid_deletion, Not assayed or wild type, cell growth assay) PMID:15238514
- swi6 (heterochromatin (HP1) family chromodomain protein Swi6): swi6delta (deletion, cell growth assay) PMID:15197176
- taz1 (telomere length regulator): taz1-uv3 (amino_acid_mutation, Not assayed or wild type, cell growth assay) PMID:9572142; taz1delta (deletion, cell growth assay) PMID:11676925; taz1delta (deletion, cell growth assay) PMID:15197176
- tht1 (nuclear membrane protein Tht1): tht1-1 (partial_amino_acid_deletion, Not assayed or wild type, microscopy) PMID:9442101
- tip1 (CLIP170 family protein Tip1): tip1delta (deletion, microscopy) PMID:15509865
- tor2 (TORC1 serine/threonine protein kinase Tor2): tor2-S1837E (amino_acid_mutation, Not assayed or wild type, cell growth assay) PMID:39705284; tor2-ts10 (amino_acid_mutation, Not assayed or wild type, cell growth assay) PMID:39705284
- ypt7 (GTPase Ypt7): ypt7delta (deletion, cell growth assay) PMID:16357443

Further genes annotated to more specific terms (1):
- ctr6 (Cu transporter Ctr6)

Identifier: FYPO:0000581
Synonyms: decreased spore germination; reduced spore germination frequency
Parent terms: is a cell population phenotype; is a abnormal phenotype
Child terms with annotated genes: decreased spore germination frequency during copper ion starvation (1)
